JNJ-7706621
Homo sapiens, Harmonizome dataset DGIdb Drug Targets 2026

Link: https://dgidb.org/results?searchType=drug&searchTerms=JNJ-7706621
Set type: drug
Association: protein-drug associations by data aggregation and curation
Measurement: association by data aggregation

Genes (52):
CAMKK2, MARK4, SIK2, MELK, DAPK3, PAK4, MARK3, GRK5, MAP4K2, TYRO3, STK3, MST1R, LIMK1, PRKAA1, GSK3A, TAOK1, CLK2, ACVR1, RPS6KA3, PRKD3, TYK2, AURKA, CDK7, AURKB, ROCK1,
LRRK2, MAP2K2, MAPK10, CDK9, ROS1, CLK4, ROCK2, CDK5, MAPK8, NTRK2, GSK3B, LCK, JAK2, MAP2K1, CDK1, CSF1R, ABL1, RET, JAK3, FLT1, CDK2, MET, KIT, ALK, FGFR1,
KDR, YES1
